Organism: Rattus norvegicus
Source: miEAA, GO Annotations indirect mature

microRNAs (2):
- rno-miR-132-3p
- rno-miR-139-5p

microRNA set: response to ammonium ion (GO:0060359)
